Set: ETFB
Species: Homo sapiens
Database: Enrichr library BioPlex 2017
Set type: proteins that physically interact with the named protein or belong to its complex
Resource: http://bioplex.hms.harvard.edu/

Genes (10):
ETFA PRKACB PRKAR1B KNL1 AKAP11 NDUFAB1 ETFRF1 GMCL1 PLCH1 DSN1
